positive regulation of monocyte chemotaxis
Mus musculus, Gene Ontology annotations

Any process that increases the frequency, rate, or extent of monocyte chemotaxis.

Identifier: GO:0090026
Parent terms: is a positive regulation of leukocyte chemotaxis; is a positive regulation of mononuclear cell migration; is a regulation of monocyte chemotaxis
Regulates: positively regulates monocyte chemotaxis
Aspect: biological process
Evidence codes: IBA biological aspect of ancestor; IDA direct assay; IEA electronic annotation; IMP mutant phenotype; ISO sequence orthology; ISS sequence or structural similarity

Genes annotated directly (11):
- Aif1 (allograft inflammatory factor 1): involved in, ISS; IEA; ISO
- Ano6 (anoctamin 6): involved in, IMP (occurs in macrophage; has input Ccl2) PMID:25651887; IEA; ISO
- Ccl2 (C-C motif chemokine ligand 2): involved in, IDA (occurs in macrophage) PMID:25651887; ISO; IEA
- Ccl5 (C-C motif chemokine ligand 5): involved in, IDA PMID:19779041; IEA; ISO
- Ccr1 (C-C motif chemokine receptor 1): involved in, IEA; ISS; ISO
- Ccr2 (C-C motif chemokine receptor 2): involved in, IMP PMID:18832716; IEA; ISO
- Creb3 (cAMP responsive element binding protein 3): involved in, ISS; ISO
- Cx3cr1 (C-X3-C motif chemokine receptor 1): involved in, IMP PMID:12871640
- Cxcl17 (C-X-C motif chemokine ligand 17): involved in, ISS; IBA; IEA; ISO
- S100a14 (S100 calcium binding protein A14): involved in, IBA; IEA; ISO
- Tnfsf18 (tumor necrosis factor (ligand) superfamily, member 18): involved in, IMP PMID:24107315

Genes annotated directly: involved in, ISO (7):
- Cxcl12 (C-X-C motif chemokine ligand 12)
- Serpine1 (serine (or cysteine) peptidase inhibitor, clade E, member 1)
- Mospd2 (motile sperm domain containing 2)
- Defb25 (defensin beta 25)
- App (amyloid beta precursor protein)
- Fpr2 (formyl peptide receptor 2)
- Ccl1 (C-C motif chemokine ligand 1)

Genes annotated directly: involved in, IEA; ISO (5):
Cxcl10, Pla2g7, Ccr1l1, Lgmn, Hmgb1
